Organism: Homo sapiens
Source: Harmonizome
Anatomical structure and cell type biomarker annotations from the HuBMAP ASCT+B tables

CD14, FCGR1A, FCN1, VCAN (Spleen_CT1_Monocyte)
GP1BA, ITGA2B, ITGB3, PF4 (Respiratory system_CT1_lung megakaryocyte)
CD4, CTLA4, FOXP3, IL2RA, ISG20 (Lymph node_CT1_T Regulatory Cell)
CCR7, CD4, FOXP3, IL2RA, IL7R, ISG20 (Spleen_CT1_T Regulatory Cell)
CD3D, CD4, CXCR5, FOXP3, IL2RA, ISG20 (Lymph node_CT1_T Follicular Regulatory Cell)
AQP1, MOGAT1, SATB2, SLC17A1, SLC22A7, SLC5A11 (Kidney_CT1_Proximal Tubule Cell Epithelial Segment 3)

Collection: HuBMAP ASCT+B Annotations
